Organism: Rattus norvegicus
Source: Gene Ontology annotations
Aspect: biological process
Evidence codes: IDA direct assay; ISO sequence orthology

Genes annotated directly (2):
- Agrn (agrin): involved in, ISO
- Fgf12 (fibroblast growth factor 12): involved in, IDA PMID:12401812

GO term: negative regulation of sodium ion export across plasma membrane
Any process that stops, prevents or reduces the frequency, rate or extent of sodium ion export across the plasma membrane.
Identifier: GO:1903277
Synonyms: down regulation of sodium ion export from cell; down-regulation of sodium ion export from cell; downregulation of sodium ion export from cell; negative regulation of sodium ion export from cell
Parent terms: is a negative regulation of sodium ion transmembrane transport; is a regulation of sodium ion export across plasma membrane
Regulates: negatively regulates sodium ion export across plasma membrane
